protein localization to spore cell wall
Dictyostelium discoideum, Gene Ontology annotations

A process in which a protein is transported, tethered to or otherwise maintained in a spore cell wall.

Identifier: GO:0099614
Parent terms: is a intracellular protein localization; is a protein localization to extracellular region
Aspect: biological process
Evidence codes: IMP mutant phenotype

Genes annotated directly (1):
- pspB (prespore protein): acts upstream of or within, IMP (has input cotE) PMID:10564654
